Organism: Gallus gallus
Source: Gene Ontology annotations
Aspect: biological process
Evidence codes: IEA electronic annotation

Genes annotated directly (2):
- INHBA (inhibin beta A subunit): involved in, IEA
- PRDM13 (PR/SET domain 13): involved in, IEA

Further genes annotated to more specific terms (6):
ASCL1, AGTPBP1, FAIM2, FOXP2, CEND1, LHX1

GO term: GABAergic neuron differentiation
The process in which a neuroblast acquires the specialized structural and functional features of a GABAergic neuron.
Identifier: GO:0097154
Parent terms: is a neuron differentiation
Child terms with annotated genes: cerebellar Purkinje cell differentiation (5); striatal medium spiny neuron differentiation (1); cerebral cortex GABAergic interneuron differentiation (1)
